dehydroascorbic acid transmembrane transporter activity (GO:0033300)
Homo sapiens, miEAA, GO Annotations indirect mature

microRNAs (191):
hsa-miR-103a-3p, hsa-miR-106a-5p, hsa-miR-107, hsa-miR-10a-5p, hsa-miR-10b-5p, hsa-miR-1179, hsa-miR-1182, hsa-miR-1185-5p, hsa-miR-1200, hsa-miR-122-5p, hsa-miR-1224-5p, hsa-miR-1225-3p, hsa-miR-1227-3p, hsa-miR-1249-5p, hsa-miR-1255a, hsa-miR-1255b-5p, hsa-miR-1262, hsa-miR-129-5p, hsa-miR-1291, hsa-miR-1296-5p, hsa-miR-132-3p, hsa-miR-140-3p, hsa-miR-143-3p, hsa-miR-148a-3p, hsa-miR-148b-3p,
hsa-miR-149-5p, hsa-miR-150-5p, hsa-miR-1538, hsa-miR-1587, hsa-miR-15a-5p, hsa-miR-15b-5p, hsa-miR-16-5p, hsa-miR-183-5p, hsa-miR-1914-5p, hsa-miR-195-5p, hsa-miR-203a-3p, hsa-miR-208a-5p, hsa-miR-208b-5p, hsa-miR-214-5p, hsa-miR-22-3p, hsa-miR-224-3p, hsa-miR-24-3p, hsa-miR-26b-5p, hsa-miR-2909, hsa-miR-29a-3p, hsa-miR-29b-3p, hsa-miR-29c-3p, hsa-miR-3064-5p, hsa-miR-3135b, hsa-miR-3149,
hsa-miR-3153, hsa-miR-3154, hsa-miR-3184-3p, hsa-miR-320a-3p, hsa-miR-324-3p, hsa-miR-335-5p, hsa-miR-34a-5p, hsa-miR-3605-5p, hsa-miR-3620-5p, hsa-miR-3649, hsa-miR-3650, hsa-miR-3652, hsa-miR-365a-3p, hsa-miR-365b-3p, hsa-miR-3662, hsa-miR-3665, hsa-miR-3674, hsa-miR-3679-5p, hsa-miR-3907, hsa-miR-3915, hsa-miR-3943, hsa-miR-424-5p, hsa-miR-4251, hsa-miR-4267, hsa-miR-4268,
hsa-miR-4310, hsa-miR-4321, hsa-miR-4323, hsa-miR-4324, hsa-miR-4329, hsa-miR-4430, hsa-miR-4434, hsa-miR-4448, hsa-miR-4464, hsa-miR-4492, hsa-miR-4498, hsa-miR-4499, hsa-miR-4505, hsa-miR-4510, hsa-miR-4516, hsa-miR-4524a-5p, hsa-miR-4524b-5p, hsa-miR-4531, hsa-miR-4638-5p, hsa-miR-4641, hsa-miR-4654, hsa-miR-4656, hsa-miR-4662a-5p, hsa-miR-4675, hsa-miR-4689,
hsa-miR-4701-5p, hsa-miR-4708-5p, hsa-miR-4715-3p, hsa-miR-4741, hsa-miR-4745-3p, hsa-miR-4747-3p, hsa-miR-4748, hsa-miR-4769-5p, hsa-miR-4770, hsa-miR-4781-5p, hsa-miR-484, hsa-miR-490-5p, hsa-miR-497-5p, hsa-miR-498-5p, hsa-miR-5001-5p, hsa-miR-5008-3p, hsa-miR-5009-3p, hsa-miR-500a-5p, hsa-miR-500b-3p, hsa-miR-503-5p, hsa-miR-504-3p, hsa-miR-5087, hsa-miR-5089-5p, hsa-miR-510-3p, hsa-miR-511-3p,
hsa-miR-5187-5p, hsa-miR-5193, hsa-miR-522-3p, hsa-miR-526b-5p, hsa-miR-539-5p, hsa-miR-544b, hsa-miR-548m, hsa-miR-5584-5p, hsa-miR-5586-5p, hsa-miR-5587-3p, hsa-miR-562, hsa-miR-5681a, hsa-miR-5703, hsa-miR-574-5p, hsa-miR-576-3p, hsa-miR-5787, hsa-miR-606, hsa-miR-6088, hsa-miR-6127, hsa-miR-6129, hsa-miR-6130, hsa-miR-6133, hsa-miR-619-5p, hsa-miR-646, hsa-miR-6504-5p,
hsa-miR-6506-5p, hsa-miR-6514-3p, hsa-miR-6514-5p, hsa-miR-6515-5p, hsa-miR-657, hsa-miR-660-3p, hsa-miR-6728-5p, hsa-miR-6733-5p, hsa-miR-6737-3p, hsa-miR-6739-5p, hsa-miR-6760-5p, hsa-miR-6761-5p, hsa-miR-6769a-3p, hsa-miR-6772-3p, hsa-miR-6791-3p, hsa-miR-6797-5p, hsa-miR-6807-5p, hsa-miR-6811-3p, hsa-miR-6821-5p, hsa-miR-6829-3p, hsa-miR-6829-5p, hsa-miR-6835-3p, hsa-miR-6838-5p, hsa-miR-6842-3p, hsa-miR-6847-3p,
hsa-miR-6853-5p, hsa-miR-6857-3p, hsa-miR-6858-5p, hsa-miR-6867-5p, hsa-miR-6870-3p, hsa-miR-6881-3p, hsa-miR-6882-3p, hsa-miR-7157-3p, hsa-miR-7157-5p, hsa-miR-7515, hsa-miR-762, hsa-miR-873-3p, hsa-miR-877-3p, hsa-miR-892c-5p, hsa-miR-92a-3p, hsa-miR-98-5p
